# endonucleolytic cleavage to generate mature 3'-end of SSU-rRNA from (SSU-rRNA, 5.8S rRNA, LSU-rRNA)

Organism: Canis lupus familiaris
Source: Gene Ontology annotations
Aspect: biological process
Evidence codes: IBA biological aspect of ancestor

Endonucleolytic cleavage at the 3'-end of the SSU-rRNA from an originally tricistronic rRNA transcript that contained the Small Subunit (SSU) rRNA, the 5.8S rRNA, and the Large Subunit (LSU) rRNA in that order from 5' to 3' along the primary transcript, to produce the mature end of the SSU-rRNA.

Genes annotated directly: involved in, IBA (4):
A0A8I3P6U7 LOC100856611 LOC119866623 RPS21

Identifier: GO:0000461
Parent terms: is a endonucleolytic cleavage of tricistronic rRNA transcript (SSU-rRNA, 5.8S rRNA, LSU-rRNA); is a rRNA 3'-end processing; part of maturation of SSU-rRNA from tricistronic rRNA transcript (SSU-rRNA, 5.8S rRNA, LSU-rRNA)
